Palonosetron hydrochloride
Homo sapiens, DSigDB

Evidence: approved drug, PubChem bioassay activity

Targets (2):
- HTR3A (5-hydroxytryptamine receptor 3A)
- TDP1 (tyrosyl-DNA phosphodiesterase 1): Potency 14.9631 uM; Potency 16.7889 uM
